# ascorbate glutathione cycle

Organism: Arabidopsis thaliana
Source: Gene Ontology annotations
Aspect: biological process
Evidence codes: IBA biological aspect of ancestor; IEA electronic annotation

A cyclic series of interconversions involving L-ascorbate and glutathione that scavenges H2O2 and reduces it to water, with concomitant oxidation of NADPH.

Genes annotated directly: involved in, IEA; IBA (5):
- DHAR1 (dehydroascorbate reductase)
- DHAR2 (dehydroascorbate reductase 2)
- AT1G19550 (Glutathione S-transferase family protein)
- AT5G36270 (miscRNA)
- DHAR3 (dehydroascorbate reductase 1)

Identifier: GO:0033355
Parent terms: is a glutathione metabolic process; is a L-ascorbic acid metabolic process; is a hydrogen peroxide catabolic process
